Set: Paroxysmal Extreme Pain Disorder
Species: Homo sapiens
Database: Harmonizome dataset DisGeNET Gene-Disease Associations
Link: https://www.disgenet.org/browser/0/1/0/C1833661
Set type: disease
Association: gene-disease associations curated from genetic association studies
Measurement: genetic association by data aggregation from genome-wide association and other genetic association studies

Genes (12):
CTSC, SCN2A, SCN9A, SCN11A, SCN10A, SCN1A, MCF2L2, CPSF4, SCN1B, KCNQ3, IDS, KCNQ2
